Organism: Homo sapiens
Source: Harmonizome
Protein domains predicted for gene products based on sequence similarity to known domain signatures

FASN (Polyketide synthase, ketoreductase domain)
CHAF1A (Chromatin assembly factor 1 subunit A, C-terminal)
NFU1 (NFU1 iron-sulfur cluster scaffold homologue)
RELL1, RELL2, RELT (TNF receptor family, RELT)
COPA (Coatomer alpha subunit)
LIG1, LIG3, LIG4 (DNA ligase, ATP-dependent, conserved site)
GINS4 (GINS complex, subunit Sld5)
CBFB (Core binding factor, beta subunit)
ABI1 (Abl interactor 1)
DCTN1 (Dynactin subunit 1)
LPIN1, LPIN2, LPIN3 (Lipin, N-terminal)
PUS7 (Pseudouridine synthase TruD, conserved site)
EAPP (E2F-associated phosphoprotein)
LOC102724594, U2AF1L4, ZRSR2 (U2 auxiliary factor small subunit)
FGF13 (Fibroblast growth factor 13)
ALG11, ALG2, GLT1D1, QTMAN, PIGA (Glycosyl transferase, family 1)
CAPRIN1, CAPRIN2 (Cytoplasmic activation/proliferation-associated protein-1 C term)
NUP62, NUP62CL (Nucleoporin, NSP1-like, C-terminal)
KMT2A, KMT2B, KMT2C, KMT2D, FYRD1 (FY-rich, N-terminal)
SLC25A13 (Calcium-binding mitochondrial carrier protein Aralar2)
POLR2F (DNA-directed RNA polymerase, 14-18kDa subunit, conserved site)
NCAPG (Nuclear condensin complex subunit 3, C-terminal domain)
MMP14, MMP15, MMP16, MMP24 (Peptidase M10A, matrix metallopeptidase, C-terminal)
IRX1, IRX2, IRX3, IRX4, IRX5, IRX6 (Iroquois-class homeodomain protein)
CPAP (T-complex protein 10, C-terminal domain)
CAP1 (Adenylyl cyclase-associated protein CAP1)
CSH1, CSHL1, GH1, GH2, PRL (Somatotropin hormone, conserved site)
PEX11A, PEX11B, PEX11G (Peroxisomal biogenesis factor 11)
MANEA, MANEAL (Glycosyl hydrolase family 99)
GATA4, GATA5, GATA6 (GATA-type transcription activator, N-terminal)

Collection: InterPro Predicted Protein Domain Annotations
